Transcription factor: HB24 (AT2G18350)
Organism: Arabidopsis thaliana
Source: AGRIS AtRegNet (part 2 of 2)

DAP-seq targets, PMID 27203113, continued:
AT4G07380, AT4G07425, AT4G07496, AT4G07662, AT4G07675, AT4G07770, AT4G07803, AT4G07812, AT4G07840, AT4G07862, AT4G07940, AT4G07946, AT4G08033, AT4G08093, AT4G08094, AT4G08115, AT4G08132, AT4G08134, AT4G08135, AT4G08136, AT4G08145, AT4G08151, AT4G08230, AT4G08240, AT4G08260,
AT4G08263, AT4G08267, AT4G08275, AT4G08280, AT4G08345, AT4G08347, AT4G08400, AT4G08510, AT4G08645, AT4G08650, AT4G08692, AT4G08780, AT4G08790, AT4G08875, AT4G08876, AT4G08878, AT4G08910, AT4G08949, AT4G08960, AT4G09070, AT4G09420, AT4G09540, AT4G09580, AT4G09620, AT4G09625,
AT4G09647, AT4G09649, AT4G09790, AT4G09860, AT4G09870, AT4G09875, AT4G09950, AT4G09987, AT4G10030, AT4G10050, AT4G10170, AT4G10190, AT4G10220, AT4G10280, AT4G10290, AT4G10320, AT4G10490, AT4G10530, AT4G10600, AT4G10845, AT4G10860, AT4G10865, AT4G10870, AT4G10890, AT4G10925,
AT4G10950, AT4G11000, AT4G11100, AT4G11170, AT4G11310, AT4G11340, AT4G11355, AT4G11450, AT4G11870, AT4G11900, AT4G11910, AT4G11950, AT4G12050, AT4G12060, AT4G12100, AT4G12140, AT4G12260, AT4G12617, AT4G12915, AT4G12950, AT4G12990, AT4G13050, AT4G13200, AT4G13245, AT4G13263,
AT4G13370, AT4G13442, AT4G13455, AT4G13505, AT4G13620, AT4G13720, AT4G13955, AT4G13990, AT4G14000, AT4G14135, AT4G14290, AT4G14350, AT4G14390, AT4G14403, AT4G14780, AT4G15040, AT4G15056, AT4G15061, AT4G15080, AT4G15160, AT4G15242, AT4G15390, AT4G15430, AT4G15460, AT4G15563,
AT4G15590, AT4G15730, AT4G15770, AT4G15970, AT4G15975, AT4G16024, AT4G16040, AT4G16070, AT4G16105, AT4G16141, AT4G16146, AT4G16200, AT4G16240, AT4G16650, AT4G16748, AT4G16750, AT4G16765, AT4G16790, AT4G16850, AT4G17000, AT4G17080, AT4G17140, AT4G17150, AT4G17240, AT4G17280,
AT4G17440, AT4G17483, AT4G17590, AT4G17612, AT4G17670, AT4G17720, AT4G17790, AT4G17800, AT4G17810, AT4G18060, AT4G18150, AT4G18282, AT4G18300, AT4G18335, AT4G18340, AT4G18570, AT4G18660, AT4G18670, AT4G18970, AT4G18975, AT4G19160, AT4G19220, AT4G19430, AT4G19500, AT4G19530,
AT4G19645, AT4G19730, AT4G19750, AT4G19800, AT4G19925, AT4G19940, AT4G19970, AT4G20200, AT4G20220, AT4G20790, AT4G21060, AT4G21192, AT4G21363, AT4G21366, AT4G21445, AT4G21630, AT4G22214, AT4G22320, AT4G22430, AT4G22460, AT4G22470, AT4G22545, AT4G22560, AT4G22650, AT4G22720,
AT4G22730, AT4G22770, AT4G22800, AT4G22940, AT4G23000, AT4G23030, AT4G23110, AT4G23364, AT4G23590, AT4G23720, AT4G23730, AT4G23820, AT4G23930, AT4G24025, AT4G24050, AT4G24060, AT4G24170, AT4G25400, AT4G26130, AT4G26190, AT4G26210, AT4G26255, AT4G26340, AT4G27657, AT4G27840,
AT4G27930, AT4G28290, AT4G28397, AT4G28703, AT4G28770, AT4G28780, AT4G29090, AT4G29100, AT4G29103, AT4G29250, AT4G29310, AT4G29650, AT4G29930, AT4G30060, AT4G30170, AT4G30400, AT4G30450, AT4G31320, AT4G31410, AT4G31630, AT4G32100, AT4G32285, AT4G32330, AT4G32370, AT4G32375,
AT4G32480, AT4G32800, AT4G33040, AT4G33110, AT4G33120, AT4G33150, AT4G33230, AT4G33420, AT4G33710, AT4G34220, AT4G34320, AT4G34588, AT4G35270, AT4G35400, AT4G35850, AT4G36510, AT4G36550, AT4G36590, AT4G36750, AT4G36790, AT4G36850, AT4G37080, AT4G37220, AT4G37235, AT4G37440,
AT4G37950, AT4G38052, AT4G38080, AT4G38860, AT4G38870, AT4G38900, AT4G39020, AT4G39060, AT4G39195, AT4G39345, AT4G39420, AT4G39720, AT4G39795, AT59, AT5G01200, AT5G01300, AT5G01365, AT5G01380, AT5G01710, AT5G01712, AT5G01881, AT5G02460, AT5G02640, AT5G02890, AT5G03050,
AT5G03110, AT5G03140, AT5G03220, AT5G03230, AT5G03380, AT5G03400, AT5G03510, AT5G03620, AT5G03668, AT5G03920, AT5G04045, AT5G04440, AT5G04460, AT5G04500, AT5G04920, AT5G05025, AT5G05120, AT5G05598, AT5G05640, AT5G05750, AT5G06050, AT5G06490, AT5G06670, AT5G06700, AT5G06800,
AT5G06970, AT5G07685, AT5G07770, AT5G07800, AT5G08200, AT5G09850, AT5G09876, AT5G10020, AT5G10235, AT5G10580, AT5G10750, AT5G10990, AT5G11090, AT5G11220, AT5G11412, AT5G11460, AT5G11940, AT5G12070, AT5G12350, AT5G13250, AT5G13340, AT5G13500, AT5G13660, AT5G13720, AT5G13917,
AT5G14230, AT5G14330, AT5G14480, AT5G14710, AT5G14790, AT5G14840, AT5G14980, AT5G15080, AT5G15265, AT5G15510, AT5G15995, AT5G16160, AT5G16230, AT5G16680, AT5G17010, AT5G17080, AT5G17233, AT5G17500, AT5G17580, AT5G17720, AT5G18065, AT5G18130, AT5G18160, AT5G18245, AT5G18260,
AT5G18310, AT5G18450, AT5G18550, AT5G18610, AT5G18940, AT5G19050, AT5G19090, AT5G19210, AT5G19590, AT5G19730, AT5G19880, AT5G19890, AT5G20050, AT5G20100, AT5G20370, AT5G20430, AT5G20550, AT5G20670, AT5G21105, AT5G22020, AT5G22090, AT5G22160, AT5G22170, AT5G22550, AT5G22560,
AT5G22860, AT5G23100, AT5G23110, AT5G23212, AT5G23550, AT5G23750, AT5G23870, AT5G23930, AT5G23989, AT5G24010, AT5G24050, AT5G24070, AT5G24220, AT5G24230, AT5G24240, AT5G24430, AT5G24460, AT5G24480, AT5G24610, AT5G24680, AT5G24879, AT5G25360, AT5G25490, AT5G25500, AT5G25757,
AT5G25770, AT5G25940, AT5G25950, AT5G25990, AT5G26146, AT5G26290, AT5G26350, AT5G26582, AT5G26590, AT5G26640, AT5G26670, AT5G26731, AT5G26740, AT5G26749, AT5G26770, AT5G26805, AT5G26810, AT5G26960, AT5G27220, AT5G27230, AT5G27238, AT5G27280, AT5G27330, AT5G27345, AT5G27500,
AT5G27603, AT5G27606, AT5G27750, AT5G27880, AT5G27944, AT5G28040, AT5G28050, AT5G28052, AT5G28056, AT5G28065, AT5G28070, AT5G28140, AT5G28143, AT5G28200, AT5G28235, AT5G28469, AT5G28470, AT5G28491, AT5G28500, AT5G28535, AT5G28550, AT5G28600, AT5G28605, AT5G28660, AT5G28662,
AT5G28664, AT5G28673, AT5G28675, AT5G28712, AT5G28773, AT5G28790, AT5G28800, AT5G28820, AT5G28830, AT5G28894, AT5G28927, AT5G28960, AT5G29040, AT5G29380, AT5G30390, AT5G30450, AT5G30495, AT5G30584, AT5G31804, AT5G31821, AT5G31838, AT5G32470, AT5G32610, AT5G32875, AT5G32925,
AT5G33000, AT5G33075, AT5G33175, AT5G33251, AT5G33253, AT5G33270, AT5G33280, AT5G33285, AT5G33300, AT5G33370, AT5G33398, AT5G33402, AT5G33415, AT5G33420, AT5G33715, AT5G34795, AT5G34840, AT5G34868, AT5G34869, AT5G34871, AT5G35100, AT5G35111, AT5G35116, AT5G35180, AT5G35336,
AT5G35339, AT5G35340, AT5G35413, AT5G35416, AT5G35460, AT5G35480, AT5G35495, AT5G35535, AT5G35540, AT5G35605, AT5G35608, AT5G35610, AT5G35615, AT5G35688, AT5G35698, AT5G35720, AT5G35730, AT5G35735, AT5G35736, AT5G35780, AT5G35805, AT5G35860, AT5G35890, AT5G35926, AT5G35995,
AT5G36080, AT5G36090, AT5G36226, AT5G36240, AT5G36260, AT5G36300, AT5G36657, AT5G36990, AT5G37145, AT5G37150, AT5G37175, AT5G37330, AT5G37360, AT5G37473, AT5G37476, AT5G37560, AT5G37610, AT5G37740, AT5G37790, AT5G37880, AT5G37890, AT5G37940, AT5G37980, AT5G38000, AT5G38005,
AT5G38010, AT5G38037, AT5G38090, AT5G38130, AT5G38192, AT5G38200, AT5G38230, AT5G38285, AT5G38300, AT5G38440, AT5G38490, AT5G38500, AT5G38690, AT5G38720, AT5G38790, AT5G38930, AT5G38960, AT5G39200, AT5G39220, AT5G39240, AT5G39430, AT5G39471, AT5G39493, AT5G39850, AT5G39865,
AT5G39880, AT5G40000, AT5G40050, AT5G40270, AT5G40348, AT5G40450, AT5G40460, AT5G40470, AT5G40605, AT5G40700, AT5G40720, AT5G40800, AT5G40810, AT5G40830, AT5G40900, AT5G41310, AT5G41490, AT5G41614, AT5G41620, AT5G41630, AT5G41670, AT5G41720, AT5G41765, AT5G41830, AT5G41960,
AT5G42010, AT5G42140, AT5G42146, AT5G42190, AT5G42232, AT5G42290, AT5G42320, AT5G42350, AT5G42410, AT5G42570, AT5G42591, AT5G42610, AT5G42635, AT5G42640, AT5G42690, AT5G42720, AT5G42950, AT5G43015, AT5G43020, AT5G43035, AT5G43150, AT5G43405, AT5G43415, AT5G43420, AT5G43520,
AT5G43560, AT5G43745, AT5G43822, AT5G43920, AT5G44050, AT5G44220, AT5G44250, AT5G44375, AT5G44380, AT5G44390, AT5G44565, AT5G44568, AT5G44572, AT5G44578, AT5G44600, AT5G44680, AT5G44770, AT5G44860, AT5G45095, AT5G45200, AT5G45210, AT5G45230, AT5G45240, AT5G45275, AT5G45280,
AT5G45350, AT5G45360, AT5G45500, AT5G45560, AT5G45640, AT5G45660, AT5G45670, AT5G45780, AT5G45840, AT5G46000, AT5G46140, AT5G46500, AT5G46580, AT5G46610, AT5G46710, AT5G46900, AT5G47130, AT5G47150, AT5G47160, AT5G47310, AT5G47380, AT5G47420, AT5G47490, AT5G47900, AT5G48020,
AT5G48140, AT5G48270, AT5G48500, AT5G48540, AT5G48560, AT5G48570, AT5G48655, AT5G48740, AT5G48900, AT5G49200, AT5G49215, AT5G49250, AT5G49280, AT5G49600, AT5G49665, AT5G49680, AT5G49870, AT5G50150, AT5G50170, AT5G50345, AT5G50450, AT5G50805, AT5G50830, AT5G50840, AT5G50860,
AT5G50890, AT5G51030, AT5G51380, AT5G51740, AT5G51770, AT5G51790, AT5G51812, AT5G51910, AT5G52050, AT5G52130, AT5G52140, AT5G52150, AT5G52160, AT5G52280, AT5G52410, AT5G52650, AT5G52740, AT5G52760, AT5G52901, AT5G53090, AT5G53100, AT5G53110, AT5G53140, AT5G53144, AT5G53451,
AT5G53490, AT5G53500, AT5G53635, AT5G53775, AT5G53900, AT5G54150, AT5G54200, AT5G54400, AT5G54410, AT5G54520, AT5G54530, AT5G54540, AT5G54660, AT5G54720, AT5G54790, AT5G54980, AT5G55040, AT5G55430, AT5G55508, AT5G55580, AT5G55860, AT5G56040, AT5G56160, AT5G56220, AT5G56240,
AT5G56390, AT5G56530, AT5G56850, AT5G56960, AT5G56975, AT5G57035, AT5G57070, AT5G57150, AT5G57340, AT5G57610, AT5G57700, AT5G57710, AT5G57910, AT5G58000, AT5G58520, AT5G58530, AT5G58660, AT5G58900, AT5G59000, AT5G59070, AT5G59110, AT5G59350, AT5G59410, AT5G59450, AT5G59480,
AT5G59770, AT5G59990, AT5G60090, AT5G60520, AT5G60700, AT5G60720, AT5G60730, AT5G60840, AT5G60945, AT5G60964, AT5G60978, AT5G61190, AT5G61290, AT5G61345, AT5G61670, AT5G61835, AT5G61990, AT5G61997, AT5G62110, AT5G62260, AT5G62280, AT5G62290, AT5G62370, AT5G62720, AT5G62730,
AT5G62750, AT5G62900, AT5G62950, AT5G63087, AT5G63230, AT5G63250, AT5G63300, AT5G63620, AT5G63640, AT5G63680, AT5G63740, AT5G63940, AT5G63990, AT5G64110, AT5G64250, AT5G64341, AT5G64342, AT5G64343, AT5G64460, AT5G64735, AT5G65120, AT5G65130, AT5G65207, AT5G65240, AT5G65470,
AT5G65609, AT5G65660, AT5G65820, AT5G66440, AT5G66650, AT5G66658, AT5G66817, AT5G66910, AT5G67245, AT5G67610, AT5G67620, ATA1, ATBETAFRUCT4, ATCRT1, ATCSA-1, ATCSLB05, ATDOF4.2, ATG8F, ATGA2OX3, ATHB13, ATK4, ATL4, ATL5, AtLEA4-1, ATM,
ATMAP65-6, ATMDAR2, ATMS1, ATOEP16-2, ATPK7, ATR2, AtRZ-1c, ATS, ATS2, AtS40-3, ATSDI1, ATSIK, ATTPS6, ATXR2, AUF1, AUF2, AUG6, AUX1, AVA-P2, AVA-P4, AXS1, B70, BAP1, BARS1, BAS1,
BBX15, BBX29, BBX31, BCAT3, BEE1, BEL1, BETA-VPE, BG5, BGAL12, BGAL14, BGAL5, BGLU1, BGLU21, BGLU28, BGLU29, BGLU32, BGLU43, BGLU44, BGLU45, BGLU6, bHLH093, BHLH101, BHLH32, bHLH38, BIGYIN,
BIM1, BIP1, BIP2, BLH1, BLH2, BLH5, BLH6, BLOS1, BNQ2, BNQ3, BON3, BOR1, BPEp, BR6OX2, BRCC36A, BRG1, BRG2, BRI1, BRL3, BSL3, BST1, BSU1, BTS, BUB3.1, bZIP2,
bZIP4, bZIP48, bZIP5, bZIP58, BZIP60, bZIP70, bZIP75, CAM3, CAM4, CAM5, CAM6, CAM8, Cand3, CAT2, CAT6, CAX1, CAX3, CBL8, CBL9, CBP60G, CCB3, CCB4, CCR3, CDF3, CDG1,
CDPK2, CDPK9, CEL5, CER4, CERK1, CESA6, CGLD27, CHAL, CHR34, CHX17, CHX6A, CID6, CID7, CIL, CINV2, CIPK1, CIPK4, CIPK7, CIPK9, ckl12, CLC-C, CLE17, CLE21, CLE22, CLE27,
CLE6, CLL1, CLT1, CLV1, CM1, CM3, CMT3, CNBT1, CNGC18, COBL5, COL4, CP1, CPA, CPK15, CPK30, CPK6, CPR1, cPT8, cPT9, CRF10, CRK, CRK13, CRK25, CRK39, CRR28,
CRR3, CSA1, CSDP1, CSLA11, CSLB02, CSLC5, CSLG1, CSLG2, CSTF77, CTC1, CUC2, CVL1, CVP2, CXE18, CYCA3;3, CYCP3;2, CYCT1;1, CYP51G1, CYP702A5, CYP702A7P, CYP705A1, CYP705A12, CYP705A13, CYP705A24, CYP705A32,
CYP706A1, CYP707A3, CYP707A4, CYP708A2, CYP711A1, CYP716A2, CYP71A12, CYP71A15, CYP71A16, CYP71A25, CYP71A28, CYP71B11, CYP71B18, CYP71B19, CYP71B22, CYP71B23, CYP71B35, CYP71B38, CYP71B7, CYP724A1, CYP76C1, CYP76C5, CYP78A6, CYP79A2, CYP79C2,
CYP81D11, CYP81D8, CYP81F4, CYP82C3, CYP82C4, CYP82F1, CYP87A2, CYP88A3, CYP94D1, CYP97A3, DA1, DAF1, DAR2, DAYSLEEPER, DCF, DCP2, DD18, DDF1, DEG14, DEL2, DGAT3, DGK3, DHDPS1, DI21, DIN2,
DIP2, DLAH, DML1, DML3, DMR6, DND1, dNK, DOF2, DPB2, DPBF2, DPMS2, DRB2, DREB26, DRM2, DRP3A, DRP4C, DRP5A, DTA2, DTX1, DUF6, DXPS1, EC1.1, EC1.4, ECS1, ECT8,
EDA12, EDA6, EDR2, EDS16, EGY1, eIFiso4G2, EIN3, ELF5A-1, ELIP1, EMB1025, emb1211, emb1273, emb2444, emb2739, EMB2799, EMB3127, EME1B, EMF1, EML2, ENODL1, ENT4, ENT6, ENT7, EPF2, ERD14,
ERD5, ERF11, ERF15, ERF4, ERF6, ERF71, ERF9, ESB1, ESE2, ESK1, ESR1, ETO1, ETR2, EXL2, EXL3, EXLB1, EXO70E1, EXO70G1, EXO70H8, EXPA1, EXPA15, EXPA9, EXT13, F8H, FAB1C,
FAD3, FAF1, FAF4, FAR1, FAR5, FAR7, FAR8, FBH2, FBL17, FBS1, FER4, FH6, FIO1, FIP37, FKBP15-1, FKGP, FLA1, FLA13, FLA2, FLC, FLP, FLS3, FMO, FMO GS-OX1, FMO GS-OX2,
FMO GS-OX4, FMO GS-OX5, FMO1, FOLB1, FRA1, FRD3, FRO1, FSD2, FTIP1, FUC95A, FUT11, FUT9, FVE, FYD, GA20OX1, GA20OX3, GA2OX4, GA2OX8, GAD2, GAE6, GAI, GAMT2, GATA13, GATA29, GATA4,
GATA9, GATL6, GATL7, GAUT14, GB2, GBF6, GDU2, GDU4, GER3, GGH3, GGPS2, GH3.3, GH9B1, GH9B17, GH9C2, GID1A, GIK, GIL1, GILT, GL3, GlcNAc1pUT1, GLL22, GLP9, GLR2.9, GLT1,
GLX2-4, GLYI4, GME, GMII, GolS10, GolS2, GP ALPHA 1, GPAT4, GPT1, GRF1, GRF11, GRH1, GRP17, GRX480, GSL04, GSL09, GSO1, GSR 1, GSTU21, GSTU4, GSTU6, GSTU8, GTA2, GTB1, GTL1,
GUS1, GYRB3, HA2, HA3, HA5, HAT14, HAT22, HB-12, HB-3, HB-8, HB1, HB16, HB18, HB21, HB23, HB24, HB31, HB32, HB34, HB4, HB5, HB6, HCF243, HCHIB, HDG10,
HDG11, HDG8, HDG9, HEMA1, HEMD, HEMG2, HEN1, HFR1, HIPP20, HIS4, HK1, HL, HMA5, HMG1, HMGB5, HO4, HOG1, HOL2, Hop1, HPR3, HPT1, HR1, HRS1, HSD6, HSFC1,
Hsp81.4, HTA7, HVA22J, HVT1, HXK1, HXK3, HY2, HYL1, IAA10, IAA18, IAA20, IAA9, IAMT1, ICE1, ICS2, IDD5, IDL1, IDL5, IGMT2, IGPD, IIL1, ILL6, IMS2, INH3, INT1,
INT2, INT4, IP5PII, IPP1, IPS1, IPT8, IQD1, IQD16, IQD29, IREG2, IRX14-L, J11, J2, JAZ1, JAZ10, JAZ3, JRG21, KAN2, KAT2, KAT5, KCS1, KCS10, KCS20, KCS8, Kin3,
KLCR2, KNAT4, KOM, KP1, KRP6, KUP10, KUP6, KUP9, LAC10, LAC12, LAC17, LAC7, LARP1a, LAS, LAS1, LATE, LAZ5, LBD10, LBD18, LBD25, LBD31, LBD39, LBD8, LCBK1, LCR11,
LCR13, LCR14, LCR18, LCR19, LCR26, LCR27, LCR28, LCR29, LCR37, LCR38, LCR47, LCR50, LCR67, LCR72, LEA3, LEC2, LGT8, LGT9, LHCB2.1, LHCB2.2, LHT1, LIG6, LIL3:1, LINC1, LOV1,
LOX2, LOX3, LOX5, LPLAT2, LPPepsilon1, LPR1, LRL1, LRL2, LSH5, LSH9, LSP1, LSU1, LSU3, LTP, LTPG2, LUG, LUL1, LYK4, LysoPL2, M17, MAC3B, MAD1, MAG1, MAKR1, MAKR3,
MAM1, MAN7, MAP18, MAP3KA, MAP70-1, MAP70-2, MAPKKK15, MAPKKK19, MAPR2, MBD13, MBD7, MBD9, MC5, MDO1, MEE38, MEE55, MES1, MES10, MES11, MES16, MES17, MGDC, MHK, MIA40, MIOX5,
MIPS3, MIR156a, MIR158b, MIR159c, MIR165b, MIR166a, MIR166b, MIR167a, MIR167c, MIR168a, MIR172e, MIR390a, MIR393b, MIR395c, MIR395d, MIR396b, MIR397a, MIR399a, MIR405a, MIR405b, MIR405d, MIR414, MIR426, MIR775, MIR779,
MIR824, MIR825, MIR829, MIR847, MIR866, MIR869, MIS12, MKP1, ML2, ML4, MLO12, MLO14, MLO15, MLO3, MLO8, mMDH2, MMT, MPK17, MPK19, MRH6, MRN1, MS1, MS2, MSRB5, MTM2,
MTN1, MTO3, MTPB1, MUB2, MURE, MYB107, MYB112, MYB118, MYB119, MYB15, MYB19, MYB20, MYB21, MYB22, MYB27, MYB28, MYB29, MYB3, MYB305, MYB31, MYB33, MYB37, MYB39, MYB3R-3, MYB40,
MYB42, MYB43, MYB45, MYB55, MYB56, MYB59, MYB68, MYB7, MYB70, MYB72, MYB73, MYB74, MYB78, MYB85, MYB86, MYB87, MYB89, MYB96, MYB98, MYB99, NAC001, NAC012, NAC014, NAC019, NAC042,
NAC046, NAC066, NAC074, NAC075, NAC080, NAC100, NAC2, NAI1, NAM, NANA, NAP1;1, NAP1;3, NAPRT1, NAS4, NAT7, NCED2, NCED5, NCED9, NDL2, NDR1, NEK6, NET1C, NET4A, NF-YA2, NF-YB2,
NF-YB8, NF-YC6, NFU3, NGA3, NGA4, NHL3, NHX5, NIA1, NIA2, NIC3, NIG, NIG1, NIP2, NIP3;1, NIP4;2, NIP5;1, NIT2, NLP7, NOGC1, NOI, NPC1, NPC3, NPGR2, NPR1, NRP1,
NRPD1A, NRPE3B, NRT1.5, NRT1.7, NRT1.8, NRT2:1, NSH5, NSL1, NSP3, NST1, NTT, NUB, NUDX1, OASC, OBF5, OCT4, OFP1, OFP10, OFP13, OFP15, OFP7, OFP9, OPT4, ORP1B, ORP1C,
ORP2A, OTP51, OTP82, OXS2, OZF1, OZF2, P5CS2, PAB8, PAD3, PAE1, PAF2, PAH2, PAL1, PAL2, PAN, PAO2, PAO5, PAP19, PAP26, PAP5, PATL1, PBP1, PBS3, PCAP1, PCFS4,
PCK2, PDCB4, PDE338, PDF1.5, PDF2, PEN3, PERK11, PERK4, PEX10, PFA-DSP2, PFA-DSP4, PFD5, PGAZAT, PGL4, PGR7, PGSIP7, PHB, PHO1, PHOS34, PHR1, PHT1;1, PHT1;2, PHYC, PI4K GAMMA 7, PID2,
PIF3, PIL1, PIL2, PIL5, PIL6, PIP1;5, PIP1B, PIP2;8, PIP2B, PIP3, PIP5K1, PIP5K2, PIP5K9, PIRL4, PIRL7, PIT1, PKR2, PKS1, PLA2-ALPHA, PLAT1, PLDGAMMA1, PLDGAMMA2, PLDGAMMA3, PLL1, PLP1,
PLP9, PLPB, PLT1, PMAT1, PME2, PMT5, PNG1, PnsB5, PnsL2, POLD4, PP2-A4, PP2-A7, PP2-A8, PP2CA, PPa5, PPC4, PPCK1, PPI2, PPOX, PPX2, PR1, PRA1.H, PRA7, PRE5, PRR1,
PRR2, PRSL1, PRX52, PSAH-1, PSAK, PSBQ-2, PSEUDOSRKA, PSK6, PTAC12, PTM, PTR1, PUB12, PUB25, PUB26, PUB39, PUB45, PUM6, PUP11, PUP17, PUX3, PUX4, PYD1, QKY, QQS, QRT2,
QUL1, QWRF2, QWRF8, RABA5b, RABB1a, RABG1, RABG3d, RABG3E, RABH1d, RAD23D, RALFL11, RALFL20, RALFL22, RALFL24, RAN1, RANGAP2, RAP2.10, RAP2.4, RAP2.6, RAP2.7, RAPTOR1, RBL2, RBOH F, RBP47C, RCAR1,
RCI2B, RD21B, RGA1, RGE1, RGP2, RGXT1, RHA2B, RHD6, RIC10, RIC5, RIE1, RIK, RING1A, RING1B, RIPK, RKD4, RKL1, RKP, RL6, RLK, RLK4, RLP44, RLP46, RLP9, ROC2,
ROC7, ROD1, ROP10, ROPGEF5, ROT3, RPB5D, RPL21C, RPSAb, RR12, RR19, RR20, RR21, RRTF1, RSH2, RSL1, RSL2, RSL4, RTFL12, RTFL14, RTFL17, RTFL18, RTFL2, RTFL4, RTNLB13, RUB1,
RVE2, RWA4, RXF12, SAC51, SADHU5-1, SADHU8-1, SAG20, SAG21, SAH7, SAM-2, SAMBA, SAMTL, SAP, SAP7, SAY1, SBT4.13, SCAMP3, SCL13, SCN1, SCPL11, scpl20, scpl25, scpl28, scpl30, SCPL43,
scpl44, SCRL14, SCRL15, SCRL16, SCRL6, SCRL9, SDE3, SDG21, SDH2-2, SEH, SEN1, SEP2, SEP4, SERAT2;1, SERK4, SERK5, SFP1, SFP2, SGA2, SGF29b, SGP1, SGP2, SHA1, SHB, SHH1,
SHI, SHN3, SHP1, SHP2, SHT, SHY2, SIAR1, SIB1, SIS3, SK1, SK14, SK16, SK19, SK2, SKIP2, SKS6, sks7, SKU5, SMB, SMG7, SMO2-2, SNL3, SNL4, SNRK2.5, SNRK2.7,
SOB3, SOL1, SOM, SOS2, SOS3, SP1L5, SPDS3, SPH1, SPR1, SPS2, SPS2F, SPX1, SQE2, SQP1, SQP2, SR1, SRF7, SRS5, SRT1, SS3, STI, STK, STM, STN7, STOP1,
STP11, STP4, STY2, SUC1, SUC2, SUC5, SULTR3;4, SULTR4;1, SUN1, SUR1, SUVH2, SVL2, SWEET12, SWEET14, SWEET3, SWEET6, SWEET7, SWEET8, SWP, SYNC1, SYP112, TAF5, TAFII15, TAR1, TBL11,
TBL19, TBL2, TBL23, TBL25, TBL38, TBL43, TBL7, TBL9, TCH2, TCP12, TCP14, TCP16, TCP20, TCP4, TCP8, TDR1, TEL2, TET13, TET4, TET8, TH9, THE1, TIC, TINY2, TIR1,
TKL, TL29, TLP11, TMKL1, TMO6, tny, TOE3, TOM22-V, TOPP1, TOPP8, TOZ, TPK4, TPPB, TPPD, TPR13, TPS03, TPS04, TPS11, TPS14, TPS4, TPS8, TRM10, TRM17, TRM19, TRM21,
TRM27, TRM28, TRM34, TRN2, TRX5, TSF, TT1, TT7, TTL1, TTL3, TTN7, TUB1, UBC10, UBC13, UBC4, UBC8, UBP4, UBP9, UGT72E2, UGT72E3, UGT74E2, UGT75B2, UGT84B2, UGT87A2, UGT88A1,
UK/UPRT1, UKL5, UMAMIT12, UMAMIT17, UMAMIT19, UMAMIT25, UMAMIT29, UMAMIT30, UMAMIT31, UMAMIT43-psi, UMAMIT44, UMAMIT45, UMAMIT46, UMAMIT6, UNE10, UNE12, UPB1, UPL1, UPL5, URO, USPL1, UVH3, VAMP725, VEL2, VGDH2,
VHA-A1, VHA-A2, VIM3, VIM4, VIT1, VLN4, VND7, VPS60.2, VRN5, VSR1, VTC2, WAG1, WAK1, WAVE2, WEB1, WES1, WIN2, WIT2, WNK9, WOX1, WOX13, WPP1, WPP2, WPP3, WRI1,
WRI4, WRKY10, WRKY14, WRKY17, WRKY18, WRKY24, WRKY31, WRKY34, WRKY35, WRKY40, WRKY41, WRKY42, WRKY46, WRKY48, WRKY54, WRKY56, WRKY58, WRKY69, WRKY7, WRKY72, WRKY74, WRKY8, WRR4, WSD1, WSIP2,
XGD1, XIG, XLG3, XRCC4, XTH1, XTH14, XTH16, XTH18, XTH30, XTH31, XTH32, XTH4, XYL1, XYL4, YAB2, YDA, YLS7, YSL3, YUC2, YUC5, YUC8, YY1, ZCF61, ZF1, ZF14,
ZF2, ZFHD1, ZFN2, ZFP2, ZFP3, ZFP5, ZFP6, ZIFL2, ZIP10, ZIP2, ZIP3, ZIP5, ZIP7, ZML1, ZPR3, ZW9
